Organism: Homo sapiens
Source: Enrichr library PhenGenI Association 2021
Set type: genes mapped to variants associated with a trait
Resource: https://www.ncbi.nlm.nih.gov/gap/phegeni

Genes (12):
- JMJD1C (jumonji domain containing 1C)
- KCNV2 (potassium voltage-gated channel modifier subfamily V member 2)
- LINC01512 (long independently transcribed non-coding RNA 1512)
- LINC03040 (long independently transcribed non-coding RNA 3040)
- MEF2C (myocyte enhancer factor 2C)
- MEF2C-AS1 (MEF2C antisense RNA 1)
- MRPS18A (mitochondrial ribosomal protein S18A)
- PTGR3 (prostaglandin reductase 3)
- VEGFA (vascular endothelial growth factor A)
- VLDLR (very low density lipoprotein receptor)
- ZFPM1 (zinc finger protein, FOG family member 1)
- ZFPM2 (zinc finger protein, FOG family member 2)

Gene set: Vascular Endothelial Growth Factors
